Gene set: auditory behavior
Species: Homo sapiens
Database: Harmonizome dataset GO Biological Process Annotations 2015
Description: The behavior of an organism in response to a sound. (Gene Ontology, GO_0031223)
Link: http://amigo.geneontology.org/amigo/term/GO:0031223
Set type: biological process

Genes (8):
SLITRK6, STRA6, NRXN2, SHANK3, DRD2, NRXN1, FOXP2, SLC1A3
